Organism: Macaca mulatta
Source: Gene Ontology annotations
Aspect: biological process
Evidence codes: IBA biological aspect of ancestor; IEA electronic annotation

Genes annotated directly (3):
- CPQ (carboxypeptidase Q): involved in, IBA; IEA
- LTA4H (leukotriene A4 hydrolase): involved in, IBA; IEA
- IDE (insulin degrading enzyme): involved in, IBA; IEA

Genes annotated directly: involved in, IBA (7):
TRHDE, ENPEP, ANPEP, ERAP1, NPEPPS, ERAP2, LVRN

Genes annotated directly: involved in, IEA (5):
ACE, ADAMTS13, CPA4, NAALADL1, TPP1

Further genes annotated to more specific terms (4):
- MME (membrane metalloendopeptidase)
- CTSH (cathepsin H)
- ECE1 (endothelin converting enzyme 1)
- LNPEP (leucyl and cystinyl aminopeptidase)

GO term: peptide catabolic process
The chemical reactions and pathways resulting in the breakdown of peptides, compounds of 2 or more (but usually less than 100) amino acids where the alpha carboxyl group of one is bound to the alpha amino group of another.
Identifier: GO:0043171
Synonyms: peptide breakdown; peptide catabolism; peptide degradation
Parent terms: is a peptide metabolic process; is a catabolic process
Child terms with annotated genes: neuropeptide catabolic process (5)
